Gene list: ETHINYL ESTRADIOL
Species: Homo sapiens
Database: Enrichr library DGIdb Drug Targets 2024
Set type: protein targets of a drug or compound
Resource: https://dgidb.org/

Genes (12):
AMH, AR, CCNA2, CYP1A2, CYP2C19, CYP2C9, CYP2D6, ESR1, GGT1, NR1I3, NR3C1, UGT1A1
